Compound: SULFAMETHIZOLE
Species: Homo sapiens
Database: Probes & Drugs

Targets (5):
- AMPC: biochemical pActivity 4.4
- FOLP: inhibitor; drug target
- LEF: biochemical pActivity 4.9
- ALDH1A1 (aldehyde dehydrogenase 1 family member A1): biochemical pActivity 4.4
- LMNA (lamin A/C): biochemical pActivity 5.35
